Organism: Homo sapiens
Source: Enrichr library Cancer Cell Line Encyclopedia
Set type: genes highly expressed in a cancer cell line relative to other lines
Resource: https://portals.broadinstitute.org/ccle/home

Genes (99):
ABRA, ACTL8, ACTR3C, ADORA1, ALPL, ATOH8, BET1, BHMT, BHMT2, BLZF1, BRINP2, CDH16, CDHR1, CFAP221, CFLAR-AS1, CLSTN2, CNTN6, CP, CR1L, CYP2C8, DCAF12L1, DGCR11, DGCR5, DIRAS2, DMGDH,
EFHB, EGOT, ENPEP, EVC, EVC2, FAM149A, FRZB, GAL3ST1, GFRA1, GPR15LG, HNF1B, HOGA1, HSD17B14, IGFN1, IP6K3, IRF5, KANSL1L, KBTBD11, KCP, KLHDC7A, KLHL4, KMO, LINC00488, LOC100132735, LOC100287576,
LOC100422737, LOC100506498, LOC100507314, LOC100652994, LOC286083, LOC729970, LRP2, LRRC61, MACROD2, MAT1A, MPC2, MSR1, MYO3A, NOCT, NR0B1, NR1H4, PAPLN, PAX2, PLA1A, PPP1R37, PSORS1C3, RAPGEF3, RARRES2, RHEX, RRAD,
SEMA5B, SGK2, SLC17A2, SLC3A1, SLC48A1, SLC4A4, SLCO2B1, SLCO4C1, SMTNL2, SPATA1, SPINK13, SPX, SULT1C2, SYT13, TINAG, TMEM141, TRPC3, TSPAN12, TSPAN33, UBD, UGT1A8, UGT3A1, ZBED10P, ZNF746

Gene list: KMRC20 KIDNEY
